Transcription factor: TGIF2 (TGFB induced factor homeobox 2)
Species: Homo sapiens
Database: ChEA3 tissue library, circulatory
Content: genes co-expressed with the factor in samples of this tissue

Co-expressed genes (300):
HOXA3, ICA1, ERC2, DCP1A, SERPINB9, NOL4L, ASPHD2, YY1, DEDD, ETV6, XTBD1, DDX52, ZBTB18, MTA2, HOXA5, RAPGEF4, HOXD1, ICOSLG, ZNF317, DNMT3A, TLNRD1, GMEB1, RCC2, ASGR1, FEM1A,
BAP1, ZNF22, TRIM5, ZC3HAV1, ADNP2, FUT1, GTF3C5, BCL10, TINCR, METTL16, CIAO3, PUS7, C2orf68, ZBTB8A, PARP12, CCDC163, VSIG10, IGHMBP2, FAM110D, ZC3HAV1L, RND1, STAP2, COG8, IGF2BP1, ZNF2,
RRP1B, IL1RAPL1, SLAIN1, PEAK3, TEX15, KCNT1, HOMEZ, GPR35, KSR2, FZD5, FAM124A, ITPRIPL1, PTCHD4, ACVR2B, RIN2, ATP8A2, PEDS1, RP11-24B13.2, GOLPH3L, CLEC1A, METTL2A, C1orf174, NPAS3, ADNP, CEACAM22P,
NEDD4L, GIPC2, DFFB, RAD52, IQCN, CPPED1, USP42, DMWD, FAM74A4, TOMM22, ZDHHC8BP, SAMD5, MEX3D, CHRAC1, CNOT9, NUDT19, ZNF280C, RP11-154D6.2, PAQR7, NHSL1, PSPN, MTHFSD, RNF122, DCAF4L1, MARCKSL1P2,
SLC4A1, ZBTB3, RASSF3, GATAD2B, CABP4, ZNF688, PLAG1, SLC17A8, APOBEC3D, FAM174B, NOG, CICP27, RHOXF2B, KCNJ2, LDLRAD1, IBA57, CEACAM8, ELAVL3, MIX23, SENP7, PAN3, GRK4, DNAJA2, G6PC2, PAQR8,
SOCS2, CADM1, UBE2L5, RP11-111F16.2, CNP, NUDT17, SLC29A4, RP11-617J18.1, CNOT7, LCMT2, BTN3A2, LIN52, SLC5A5, GBP1P1, MIXL1, FOLH1, SLITRK1, RNF19B, HTATSF1P1, GJD2, ZNF747, EPHX4, AMER3, DNASE1L3, PDZD7,
LRRC4C, AFMID, GCM1, AKAP8, SENP5, ZNF280B, USP27X, SLC25A48, KAT7, ADAM29, FXN, RP11-209M4.1, SCYL3, TBX6, ZNF786, GRM3, CTC-479C5.12, DDX25, SH3BP2, TBR1, CIROZ, SAMD12, RP5-928E24.4, SOX12, LYPD4,
RAP2C, RP13-93L13.2, CRB1, AC004386.4, INTS3, EYA1, KCNJ14, DPP6, CREG2, MAZ, CFAP251, SALL4, ADD2, MYO3B, MYL10, MARCHF6, RIC8B, EIF3EP2, SIX3, NUTF2, GGT6, SLITRK2, LILRA5, FGF23, GATAD2A,
ARX, Z97634.3, B3GNT7, SLC26A4, HMGN2P17, FKBP1C, APOOL, AC091493.1, RP11-401N16.2, KLHDC7A, AC013470.8, EEF1A1P31, RRN3P3, ANKRD40, RP11-480I12.9, IFNL3P1, TAT, PER2, GABPB1, THRB, AC013474.4, SYT12, PDGFA, RP11-492D6.3, CAPN12,
RP11-613H2.2, RPSAP36, DCD, LEAP2, ABL2, RP1-296G17.3, TCF24, NEK8, NMD3, GAN, FANCD2, PLD5, CFAP157, CACNA1E, OPRK1, CTD-2369P2.10, RPL12P38, LLNLF-187D8.1, UNGP1, KLLN, HNRNPA0, FANCF, RIPPLY3, LRRC1, RPS3AP46,
RP11-358L22.2, KCNH6, MARCKS, SLC60A2P1, RP11-113I24.1, MS4A10, DLX6, AC006509.7, UBTFL11, CELF5, SHISA2, OR9Q1, SLC25A45, RP11-628J14.1, FKBP9P1, ABC13-47656900H15.1, RP11-629F19.1, RPS13P2, CTNNB1, RP11-354K4.1, VDAC1P8, RP11-15G8.1, CDHR4, KB-1980E6.2, ASB8,
UPK3BL1, CRIPT, ZSCAN4, ZNF286B, ZNF462, CDS2, PCDHA5, FOXD2, BACH2, ARID3A, PPIL6, VRK3, ARF6, NLRP8, ZNF99, SRRD, SLITRK5, MLLT3, CLEC3A, IGHVII-20-3, ZNF738, CTB-159G17.3, AC008686.1, YTHDF1, MTR
